TFDP1 (transcription factor Dp-1)
Homo sapiens, ChEA3 tissue library, liver

Content: genes co-expressed with the factor in samples of this tissue

Co-expressed genes (300):
NUF2, E2F8, NUSAP1, HMGB2, EPB42, CKAP2L, KIFC1, EIF5AP2, RHCE, IL40, HJURP, KLF1, MYL4, NCAPG, E2F2, RRM2, NCAPH, CDCA8, DLGAP5, OSBP2, GYPE, SHISA7, HMMR, HBA1, KIF2C,
ANKLE1, ALAS2, HMBS, CCNB2, HBA2, PHOSPHO1, FHDC1, SHCBP1, HEMGN, PRC1, CTC-756D1.1, PPOX, KIF4A, TSPAN32, CIP2A, GYPA, KIF15, RUNDC3A, LYL1, SLC4A1, KIF11, GTSE1, FAM117A, BPGM, CDCA4,
DCAF12, NT5DC4, YPEL4, TPX2, SPMAP2L, UBAC1, RUMY2, CDK1, DNAJC9, KEL, PRDX2, NDC80, FECH, AHSP, ICAM4, FANCI, KIF23, PLK4, RACGAP1, UROD, MKI67, NCAPG2, ARHGAP11A, DEPDC1, XPO7,
GYPC, DCLRE1B, FBXO5, GYPB, CDC7, ABCB10, RUMY4, SLC38A5, BTNL10P, TMCC2, CKAP2, ZWINT, SLC25A39, C21orf58, TRAK2, NSD2, TRIM10, MCM7, CDC25A, CENPE, ADD2, KNSTRN, TSPO2, CCNA2, CIT,
PIGQ, KIF18A, TAL1, SMC2, PIM1, TROAP, ORC1, CPOX, HK1, ERMAP, HBG2, FOXD4L1, WDR76, STIL, RIPOR3, MYT1, KRT1, MCM4, SGO2, PPME1, SLC22A16, RAD51, FEN1, CDC45, RAD51AP1,
SMC4, BUB1B, ESPL1, CDCA2, CDC27, NATD1, KIF20A, HTRA2, EZH2, MYBL2, NEK2, C9orf40, TK1, AURKA, HBZ, POLQ, KIF18B, TOP2A, NCAPD3, KMT5A, TMPO, DTL, TBC1D22B, BIRC5, DNAJC6,
CENPA, HBM, KIF14, CCNF, ARHGAP19, NARF, EXO1, PRR11, CDCA5, ASPM, EPOR, TICRR, MSH2, PCNA, Z84721.4, STK11, BUB1, ANKRD9, UROS, SLC6A9, PARPBP, WDHD1, ECT2, RBM38, AC104389.1,
LMNB1, TACC3, MELK, NCAPD2, FAM178B, CDT1, RFESD, BORA, CHEK1, AC243687.1, VRK1, RP11-381E24.1, TCF19, CCNB1, CENPF, ZWILCH, GMPS, BLVRB, RBL1, TRIM59, RAD54L, GKN2, TTK, PLK1, BLM,
RFC3, RRM1, DEK, GINS2, MINPP1, SKA3, ESCO2, ODAD4, KIF24, CKAP5, SPTB, CLK3, TANGO2, PTTG1, UBE2O, DMTN, MFSD2B, NFE2, ANP32E, INCENP, HBB, CDCA3, RFC4, ABCC13, CCP110,
LIG1, MCM6, POLA2, MTFR2, ASF1B, H2AX, RFWD3, AMMECR1, AUNIP, MIGA2, MCM5, MCM2, CDC20, BTRC, TYMS, KNL1, DBF4, YOD1, SEC22C, NEIL3, ERCC6L, RCCD1, SLC25A37, CENPI, GPSM2,
RUMY1, PKMYT1, GATA1, RUMY3, DSCC1, MCM10, UBE2S, RHAG, DIAPH3, HASPIN, LBR, MFHAS1, E2F7, KNTC1, DHX9, LIN9, SPECC1, SPC24, KCNH2, KIF20B, REXO1L4P, HBZP1, C11orf21, VCF1, EXOSC9,
MCM3, SUPT16H, RAD23A, CR1L, CENPK, MARK3, CCNE2, SSRP1, TREML2, DHRS13, CENPH, RMI2, EHBP1L1, MXD3, SMIM1, DNMT1, CLSPN, SPATA9, SRSF1, POLE2, PIP5K1B, ATOSB, NDC1, TCEAL5, DEPDC1B
